15695585-Table2
Homo sapiens, Harmonizome dataset GeneSigDB Published Gene Signatures

Study: PMID:15695585
Link: http://genesigdb.org/genesigdb/signaturedetail.jsp?signatureId=15695585-Table2
Set type: PubMedID
Association: gene-PubMedID associations by PubMedID of publication reporting gene signature
Measurement: association by data aggregation

Genes (27):
- RNF11 (ring finger protein 11)
- XBP1 (X-box binding protein 1)
- CDKN1C (cyclin dependent kinase inhibitor 1C)
- TINAGL1 (tubulointerstitial nephritis antigen like 1)
- IRF6 (interferon regulatory factor 6)
- JUNB (JunB proto-oncogene, AP-1 transcription factor subunit)
- ZNF292 (zinc finger protein 292)
- GATA3 (GATA binding protein 3)
- KIT (KIT proto-oncogene, receptor tyrosine kinase)
- NEDD4 (NEDD4 E3 ubiquitin protein ligase)
- FBXO9 (F-box protein 9)
- CITED2 (Cbp/p300 interacting transactivator with ED-rich tail 2)
- SERPINB6 (serpin family B member 6)
- GABARAPL1 (GABA type A receptor associated protein like 1)
- RNPS1 (RNA binding protein with serine rich domain 1)
- BDKRB1 (bradykinin receptor B1)
- HDAC3 (histone deacetylase 3)
- GAB1 (GRB2 associated binding protein 1)
- CA2 (carbonic anhydrase 2)
- LGI4 (leucine rich repeat LGI family member 4)
- MPL (MPL proto-oncogene, thrombopoietin receptor)
- MYCN (MYCN proto-oncogene, bHLH transcription factor)
- INPP5D (inositol polyphosphate-5-phosphatase D)
- SOCS2 (suppressor of cytokine signaling 2)
- CAMK2B (calcium/calmodulin dependent protein kinase II beta)
- FZD4 (frizzled class receptor 4)
- ORMDL3 (ORMDL sphingolipid biosynthesis regulator 3)
